# positive regulation of calcium-dependent ATPase activity

Organism: Mus musculus
Source: Gene Ontology annotations
Aspect: biological process
Evidence codes: ISO sequence orthology

Any process that activates or increases the frequency, rate or extent of calcium-dependent ATPase activity.

Genes annotated directly (1):
- Tnnt3 (troponin T3, skeletal, fast): involved in, ISO

Identifier: GO:1903612
Synonyms: up regulation of calcium-dependent ATPase activity; up-regulation of calcium-dependent ATPase activity; upregulation of calcium-dependent ATPase activity
Parent terms: is a positive regulation of ATP-dependent activity
